GATA1 (part 2 of 2)
Homo sapiens, Harmonizome dataset ChEA Transcription Factor Targets

GATA binding protein 1 (globin transcription factor 1). This gene encodes a protein which belongs to the GATA family of transcription factors. The protein plays an important role in erythroid development by regulating the switch of fetal hemoglobin to adult hemoglobin. Mutations in this gene have been associated with X-linked dyserythropoietic anemia and thrombocytopenia. [provided by RefSeq, Jul 2008] (NCBI Entrez Gene Database, 2623)

Link: http://www.ncbi.nlm.nih.gov/gene/2623
Set type: transcription factor
Association: target gene-transcription factor associations from low-throughput or high-throughput transcription factor functional studies
Measurement: association by data aggregation

Genes, continued:
ETFA, OR51B2, PGM2, SLC35C1, SPC24, SLC7A8, MIR1-1HG, PPP1R3F, DYRK3, SHLD1, SLC7A5, DYM, TMEM74B, IFNAR2, ADAMTS17, FAIM2, SMTNL2, APEX2, C1S, DMAP1, PLEKHG1, HIPK2, RP9, VWA5B2, CCRL2,
SIK2, LTF, KNCN, PHB1, SHC3, RNF125, RTL8C, MTHFD1, C8orf76, YPEL2, DYNC2I1, DNAAF9, ALDH1B1, MRPS31, PDXK, TTC32, PAM, SERPINB9, CTIF, ABCB5, IFNGR2, SLC43A1, MYH9, AHR, GATM,
UNC13D, LCMT1, BSG, VANGL1, KSR1, ZNF655, CDK5RAP2, FAM187B, FKBP8, CDH23, BRWD3, SSTR1, TXNDC5, ATP1B3, DTX2P1-UPK3BP1-PMS2P11, SHANK2, TRH, AGO2, OTOF, PIGC, S100A5, TBC1D2B, EPHA2, CTSB, NAB1,
PTPN22, HSPG2, SNX8, RGS3, KIAA0513, PIGY, LSM7, TGFBR2, MGC20647, NEUROG2, NFE2, TMEM184A, UNC119B, WSCD2, PHF13, RAB33A, SLC7A11, EGFR, LOC148696, FRAS1, ADCY1, SLC32A1, LOC100272217, ABCB10, IGF2R,
LDLRAD3, ZNF710, RTL10, COL4A3, LRRC71, PCK2, CRADD, CRB3, UBASH3A, ARMC8, SLC4A1AP, FKRP, TUBA1B, MBOAT4, RPS27, RPL29, NPR3, FLOT2, CTBP1, MOB3C, DNAJB2, RFFL, ISCA1, MSI2, MARCHF8,
WNT11, FLVCR1, DNAH11, TLCD3B, GRAP2, PSMG1, ERI3, NPPB, WBP2, ASXL2, MIR223, CDCP2, NFIB, SCARNA1, AQP8, ARHGAP35, NMNAT2, MEX3B, SOX5, NTN5, BCAS3, HSPBP1, HMG20B, TBC1D2, RASA3,
SAMD7, UBE2F, CD160, ATP2B1, GALC, RAC2, SYT10, ASIC2, CEP19, CUL4A, ADM, ABCA7, MSH3, ANO1, CDC14A, PDCD4, PTP4A2, ATF3, PIWIL3, ANKRD55, SNX33, PIGN, PSMB2, BFSP2, TTLL12,
SLC25A38, MIR30B, G6PC2, MYO1D, ACSF3, MRPL55, FURIN, ARF3, ANKRD33B, XPNPEP1, COX16, HES5, SPOCD1, THOC2, HDHD5, SLC22A23, ICAM4, EML6, GJC2, MYO3B, PARL, HKDC1, CALML3, LRP2, SP4,
GLRA1, GNA11, VPS53, INHA, HGSNAT, DPF3, BRD4, ITPRID2, PUS7L, GP1BB, MRPL44, NLGN3, AGTR1, WDR88, COPG2, ANO10, DNAJC5B, CYTH3, CSNK1D, HPD, RC3H1, CBFA2T3, CAPN15, PLTP, LY6G6D,
PPP2R3A, FBXL13, S100A3, ZNF704, NFKB1, CHD1, DOCK10, GNB1L, RBM38, SP8, WIPF3, PIGK, DAPP1, DEFB136, TNR, SPATA46, PLEKHA7, IHO1, TBC1D10A, CTR9, PRF1, TBC1D14, CD2, OSBPL6, PPP1R21,
PTGS2, PROCR, MIR609, LIPA, GAPVD1, MARK1, NABP1, GLIPR2, TMEM14EP, COBL, TSPAN7, RGPD3, MPST, RGS11, NUP98, NUP58, ELF1, TNFRSF1B, HMGN2, HAPLN2, STK24, BRF2, NOX5, ITGA8, GPR37L1,
TMEM14B, DHRS2, CRISP2, KCNN4, SLC28A2, RSPH1, IQSEC3, SAMD4A, SCRN2, C11orf65, EXOSC10, PHETA2, RPN1, TMEM154, PI4KB, COL4A4, ENDOU, NPPA, PRPSAP2, H1-10, STIM2, PLCB1, PIP5K1A, TRIOBP, ZSCAN5A,
USO1, NAIF1, PITHD1, SIAH2, RBFOX1, NUDT3, LRIG2, KCNA2, MRPL1, BSPRY, PARD3, SOCS3, UBAC1, KIF3C, BTNL8, KCND1, THBS1, PYCR2, HYCC1, ADD1, SLC25A21, TSPAN18, ATP2A1, PTPN6, RNF222,
IFIT3, TBXAS1, OPRD1, MIS18BP1, CUX1, TRMT2B, GSG1L, CRTC3, AACS, MIR103A2, IL2RB, PHRF1, PARD6B, NICN1, SKIDA1, FGD5, UBE2L6, PTTG1IP, PRKCE, GRHL1, CR1L, VSTM5, RNASE3, BCAS1, USP4,
SLC43A3, ZZEF1, EMID1, RAD54L2, UCP3, NECTIN2, AOAH, SASH3, AZIN1, PNKD, BOD1L1, BACH2, PPP6R1, HADHA, KCNJ5, KLHL18, MPZL2, PILRB, RCOR1, ADIPOR1, HSPA9, CCL17, TSPYL4, ATP8A1, ICAM5,
REXO6P, MECOM, PITPNM2, LINC00200, PLEKHA6, CD82, FBXL12, RBM15B, ZNF696, LGI2, HDAC11, MYB, ADGRG1, G6PC1, SLC20A1, CYB5R5, SMARCA4, NDST2, OSGEPL1, TUT7, CCDC9, ZNF213, TNFSF10, IMMP2L, MORN1,
TULP2, H3C10, NT5C3B, SND1, SIVA1, CEBPE, DACH1, SNX27, SOS1, PP2D1, TENT5C, CADM3, SH3BP5, ACTN4, ZBTB9, MSMB, TNS3, RIPOR1, TMEM41A, SLCO4C1, SFXN4, TMCC3, CDK9, CALN1, TANK,
PTPRN2, MIR1913, NAA25, ADCY6, DEDD2, EEIG2, STARD13, LINC01588, MXI1, PTP4A3, APOC1, RFX1, SRCIN1, SPTA1, SH3GL3, ERMP1, AP4B1, RRBP1, SDHAP1, ZNF516, SEC14L1, OR1J1, YWHAZ, STAB2, MPPED1,
PLCG2, RBM19, PACS2, APOBEC2, OPA1, PIN1, KLF13, LOC374443, NYX, ST7L, SCD5, MED10, TUBA1C, MIR146A, RAB37, MRPL52, JPH4, PALLD, TREM1, TMC2, BHLHE40, CHPF, NAT9, MED20, SIPA1L3,
DMAC2, CHST5, PYY, THUMPD1, ITPR3, SLMAP, PITX1, NKAIN1, KDM7A, XPR1, TMEM260, MRPL27, MC1R, SDF2L1, ARHGEF3, CFAP57, ASB1, ADORA3, FNBP1L, HES1, HLCS, CDC123, NCK2, TSNAX-DISC1, TRAK2,
ERC2, MOB1A, XIAP, SARAF, PARVB, SLC25A30, IL33R, KIF9, PABPC1, LPIN2, TAB2, KLHL28, FAM111B, DPYSL3, PDGFRL, PTTG1, RCBTB2, SMTN, SBK2, PCCA, MYO15A, ATP8A2, MCPH1, ANGPTL6, TSPAN33,
SLC44A2, SUMO1P1, MNDA, GAB2, DGKG, MFSD1, N4BP2L1, BEX3, MPZL1, PDIK1L, GAREM1, PGGHG, SULT2A1, FANK1, DMXL1, RAB11A, PLLP, ABHD4, PDCD1LG2, GLYCAM1, PHACTR4, SLC10A4, GLA, RGL1, PKM,
PBX4, GTF3C6, TRAPPC2L, KLF2, FGD3, ITGA2B, ERG, RAB11B, TP53TG1, FREM1, CIITA, SPATA16, HYDIN, SDR9C7, VOPP1, ZNF474, SVEP1, OR2S2, CLASP1, EXT1, MARCHF4, ZNF644, TUT4, GBP4, LOC100507656,
TMEM135, DNAJB8, ALDH2, CR1, FRS3, ZC3H14, FRMD3, TMEM179, PRKACG, GSAP, ICAM2, AQP2, TAP2, FAM53A, MYO18B, MCTS2, GLRX5, TOX2, CDRT4, GADL1, BSDC1, MYO1C, ALKBH7, TRIM13, CHST11,
DCLK1, ITPK1, POGK, POFUT2, TNFAIP2, EIF3B, GOT1, APOBEC1, CD81, ARHGAP31, RXRG, FAH, ATP6V1C1, BRCC3, PCSK7, CD59, XKR6, PLD4, GASK1B, UGT1A9, ANKH, FAM135A, SNX22, MUC13, SUGCT,
VPS11, ATP1B4, H2BC8, DAAM1, COL15A1, DYNLT5, SPATA2L, RAB11FIP4, HBE1, EIF3D, DLGAP1, TAF1D, SERINC4, WRAP53, BIN3, RABEPK, GATC, KIAA0232, ARHGAP25, SLC44A1, SORBS1, FNBP1, SFRP5, DUSP5P1, MAP3K5,
MAML2, BYSL, ATG7, UBE2O, KIF26B, FAM41C, CDH22, KCNMB2, PRTFDC1, C3orf18, ANKRA2, BIN1, PPP1R13B, PIP4K2A, IVNS1ABP, THSD7B, SLC14A1, RYR3, AP2A2, GNGT2, INO80C, TAFA3, TMEM244, CCDC7, PROS1,
PPFIA1, SEL1L, PLEKHG6, ANKFY1, TEX2, GPR42, APPL2, OXER1, DACT2, NLK, SLC44A3, FAR2, KCNQ1, PIGQ, MIR144, CTDSPL, GALNT9, SLC2A3, GALNTL6, TRAPPC9, PRKAR1B, S1PR4, PABPN1L, GNA14, SMS,
NUDT9P1, GANC, GABRR2, ADRB1, JAZF1, OAF, CCDC47, LOC493754, FUBP3, SCRT2, DEPDC1B, VPS18, ANKRD40CL, MLH3, GPR39, ST3GAL3, NMRK2, ATXN1, KIF2A, RGS10, CD14, OLA1, SCRN1, NRF1, PFN1P2,
C17orf67, AVEN, PABIR3, SETD7, ABHD2, NRIP1, MMP15, SLC66A1, HSD17B14, TRIM9, KLF9, SZRD1, RUSF1, EEF1A1, KBTBD3, DOK3, ALOX12, RTN4R, LOC284632, ARL6IP6, CPA6, AFG3L1P, ZNF81, SEC22B, HNRNPF,
GLB1, NPLOC4, SLC38A8, PYROXD2, RBM27, INF2, TEDC1, CD300A, ALKBH2, TTTY3B, LIX1L, ST8SIA4, PIK3R1, NOP9, CEP57, PKD2L2, OR13D1, RNF130, MVK, PPAN, MBNL2, COX7C, CIBAR1P2, HAVCR2, SYT6,
TTF2, SNORD103A, LMO2, SRM, ADARB2, SPPL3, NXN, TP53, BKGD, NTSR2, ARMC9, PDE8A, P2RX7, CENPP, DYNC1I2, KCNE3, SLC7A7, OR11L1, TUBB2B, TSFM, BLM, ZNF469, LPIN1, NCK1, TMED1,
CLMN, ELAVL3, ABCC1, RFTN1, CTSZ, WDSUB1, SLC46A1, TOMM40, YIF1B, SGIP1, CBX4, DNER, LRP4, ACOD1, DESI1, SNAP47, NSF, LAMP1, TRPC4, RNASET2, ZBTB16, SLC45A3, RBM39, DHCR7, NFIA,
ST6GALNAC5, GLG1, SAE1, EMCN, LIMK2, LOC441666, CTNS, TLK1, DCTN6, NTN3, TNFSF9, BCDIN3D, IRGQ, KRI1, TRIP12, DBX2, KCTD10, SLC6A20, ST8SIA6, FRG1BP, HRH4, TLE4, ERAP2, MAPRE2, ANKRD1,
RIC1, TSPAN9, TBX4, PLSCR3, WDR7, PNPO, MLPH, PITX3, IL13, ABAT, DLL4, PLXNA2, GPR155, PLET1, VCL, RNASE8, ANXA6, STRN, SIRT3, ADD3, IRX4, SP100, ACTB, SNORD93, YIF1A,
DIPK2A, ACSL5, H1-4, CERS2, CHST12, BTNL3, RPL35, OTUB2, GALNT2, ITGB3, SFR1, SPATS2, RGS22, CYFIP2, DAB1, BMP10, LINC00052, MANBAL, LYRM9, TRPS1, HARS1, ABCA13, TRIP6, AKAP4, HEPHL1,
PLEK, DPCD, CDH1, PSAT1, TNIP1, SMAD6, TRIP4, RASAL2, SREBF2, ITPKB, IL21, S1PR1, BANF2, INPP5B, MINDY1, TSPAN32, CCDC33, TBX5, MED9, IL15RA, PTBP3, RNF144B, UGT1A3, ZFPM2, ABCF3,
GNPTAB, UGT1A1, PARP6, GYS2, ACADM, PIGV, NFX1, CSGALNACT1, DOHH, IL15, VSTM2L, LINC00520, LRFN2, FBLN2, CHD1L, ARL15, TRMT9B, ZNF396, CDH4, DPF2, DLGAP4, HPCAL4, VWCE, COL23A1, DGCR6,
ICAM1, SLC2A1, GABRG1, SMDT1, DENND2C, JAK1, TUBB4A, SLC6A9, LYN, COPS4, IL6R, SNORA7B, TMEM51, TCF4, SMYD3, NEDD9, RNF121, COL4A2, SLC40A1, PITPNC1, EFNA5, SACK1F, DIDO1, ZNF253, MIAT,
MACROD1, LOC284837, TSHZ2, DNAJC9, ARID3A, ELL2, TSNARE1, CNPPD1, MTMR2, ACSL1, COMT, MED13, ODF2L, CDKN1A, ABHD3, MRPS27, LRRC8B, DRAM1, SMCO1, UTRN, GPAM, RYBP, IL33, IPCEF1, SSR3,
ZGLP1, BAZ2B, ECSIT, MYLIP, RBBP5, KHDRBS3, ENO1, CRISPLD2, RECQL5, ADGRG3, IL12B, ZNF670, IKZF1, ZCCHC8, MSTO1, RSPRY1, PTPN12, METTL18, KDM4B, TEX36, RHOBTB3, ATP5PO, INHBC, TMEM38A, UBE2V1,
ZBTB7A, CNR2, B3GNT2, PRKCI, RNF170, COL18A1, RBM20, TIMM29, PFKL, TFAP2B, PADI4, OGDHL, TPCN1, H2BC21, EPGN, RHOG, PRR5L, BFSP1, CALM1, SCAMP2, TIPE1, MPL, ELOC, SYF2, CLBA1,
HOXB1, MYT1L, SNF8, CELF1, DAGLB, ATP1A1, KDR, EEF1AKMT2, SLAMF7, PRDX3, CD34, MED16, CD226, CA4, SSBP2, SESN3, DROSHA, MBL2, QPRT, DOCK7, XPO4, UGT1A10, SEC61A1, GNAT2, VWA5A,
ADGRD2, SLC16A10, DHH, BCL2A1, FYB1, TBCE, DHRSX, ALDOA, ARHGAP40, DNAAF10, IL9R, CABIN1, SLC22A4, FLJ45079, MANEA, ANXA2P3, MAVS, PPP3CA, ORAI2, ANKRD44, GP6, HERC4, ZNF146, LEPROTL1, SMU1,
CCN4, CTSL, LOC646762, CENPO, LRP5, PIPOX, UPB1, ZNF608, CLYBL, CA2, CDKL4, DUSP10, BANP, GRM8, CARNMT1, ZNF557, CBX8, LOC646214, EAF1, TAOK3, EPS15, CSF3, NUDT9, BCYRN1, DHRS3,
DNAJB12, ARFIP1, LY6G6E, SEMA5B, GRAMD2B, UCMA, ZNF445, NDST3, STAT3, TGIF2, LGR5, SMARCAL1, PCED1B, SSH3, SYNE3, ADRB3, KIAA1614, TCEANC2, VPS72, NAGA, SCARB1, C1D, CCL23, HIF1A, NARF,
NPY4R, SLC2A9, PRDM8, PPP2R5C, TVP23B, THRA, MGRN1, CARTPT, SPECC1, PLEKHO2, RIN2, MRE11, NRAP, ZMYND12, C3AR1, MCU, PSMD9, BEND7, NME6, RHEX, SENP6, ABL1, STX1A, LY6G5C, WNK4,
MECP2, PIP5K1B, SLC35F3, DCTD, CCDC97, FSCN1, SRPK1, CIBAR2, SMCR8, BBS4, FOXO3, ELF4, CIMIP4, FEM1C, ADGRE5, PGM5, PRIMPOL, GAB1, PHACTR2, CYP11A1, UBP1, BOLA1, HSPB3, SLC30A6, STH,
TMCC1, AGTRAP, YPEL1, ALS2, AASDHPPT, SLC35F6, CPSF1, KIAA1217, LRRFIP2, FAM76B, VPS13B, NBPF1, TGM1, PLIN2, RSPO4, LOC100130264, WDR25, NDUFV2, WFIKKN2, SPPL2B, ENTHD1, MID1, UBE2J1, RECK, ATG10,
LCA5, LTB4R, SATB2, TBC1D24, CREM, RPL22L1, ORMDL3, EXOC3L4, STN1, PHLDA1, ARSG, NHSL3, ATP2B4, SLC4A1, RHOT1, AIG1, CELF2, DUSP7, SIRPB2, PRUNE1, CORO2B, ZMIZ1, IL4R, TENT5B, MBTPS1,
TSPYL3, LIPC, SLC9A1, SH3RF1, SGMS1, ANXA9, HSPA12A, BNIP5, FHIP1A, VCPIP1, PPARGC1B, TRMT10C, RBMS1, ZNF622, RAP1GAP, SERPINB1, CYREN, MGST3, DYNLRB2, COL12A1, GYPE, SEC22C, MRPS17, SLC24A1, PPOX,
SUFU, RELT, LYL1, PBX1, CFLAR, PPP1R12A, MUL1, TRIM67, SDE2, POLL, E2F2, RAB40C, NUP188, EDDM3A, PCAT4, SLC22A3, CRPPA, TP53I11, SPRING1, ATP6V1F, TLNRD1, CDYL, EML3, ILF3, RASAL1,
PARVG, VAV2, LONRF2, BACH1, STUM, KISS1R, GPR135, UROS, STRN3, ASIC1, FES, RAB6B, ACHE, GDPD1, CA14, HDAC6, HYI, ACVR1, INPP4B, MASP1, CCDC27, ENTPD7, SNRNP25, COL24A1, IDH2,
PRKAR2B, HEMGN, GNG12, ID2, MAN1A1, XKR5, LINC00313, C19orf38, MINDY4, GGA3, FGF5, MUC20, ADGRE3, RREB1, STIM1, BNIP3L, FOSB, LHFPL2, MPPE1, SIGLEC6, PCGF5, CCND1, ZC3H12C, GOLGA4, TCP10L,
ZNF526, MOB3A, CCNJL, CLINT1, EYA4, NPRL3, CEP20, C2CD4A, ARHGAP18, PKHD1L1, CD163L1, INSYN1, DLX2, VPS9D1, SLC2A6, ZMAT5, PAQR5, DSC1, GDF15, ILKAP, STOM, NFATC1, UNG, USPL1, APEH,
PRMT3, ADCK1, CX3CR1, ADSS1, DTL, MEIS1, CCT6B, UBL7, SCD, ESRRG, MTHFD2, ZNF692, PLPP7, CHPF2, LRRC37A3, MGAT5B, MRPS28, SLC47A1, PARD3B, WBP1L, GFI1B, SLFN14, ATP5MJ, SLC30A10, SETD3,
COL22A1, ZDHHC7, SIRT5, APOE, ANKRD34A, CHURC1, MBOAT2, DLK1, ZNF143, ADGRG7, UBR5, SLC38A2, COX7A2, ARK2N, HAUS6, CAV2, P2RX1, VKORC1, GADD45G, EED, MIR200B, LRCH4, MIPEP, BCL2L1, NME8,
TMEM60, FGD6, STOX2, MIR202, H4C14, SRRT, FBH1, EGR1, IYD, NEMF, ATP2A3, CEP63, XYLT1, CBX3, SEMA6A, GRK5, CACNA1D, SLC18A2, ELAVL1, CRTC1, DCAF1, LPAR5, PRAM1, GPN2, NIPA1,
AGPAT4, AGMAT, GID8, VAMP4, RFLNA, NUP35, DOCK2, ARHGAP19, HEXIM1, CAPZB, IQGAP2, IL4, TSPAN1, TMEM150A, STAT6, MARK2, LPA, ZNF419, FSD2, TCHHL1, ELF3, CLEC17A, ZNF175, DNMT3A, MSMO1,
RTP5, AQP7P1, GPX1, PHACTR1, MST1P2, RSBN1, PRKCZ, LINC02912, C5, TMEM98, KRT2, RIN3, NDUFS3, ANP32E, PLXNB2, COTL1, UBE2H, TTLL10, DNAJA4, BTG1, BCL9, FMO9P, ASRGL1, PGBD5, DAD1,
PTPRF, CRIP1, EPHA8, SNX4, TFR2, PPP1R14C, ASAP1, BRF1, NEK6, ZC3HAV1, ACVRL1, IFRD1, CCL25, FAF1, CREB3L2, CCDC159, SIGLEC8, TMEM114, TJP2, HSPA13, GATB, ARHGEF28, LPCAT3, SHISA7, LRWD1,
RASGRP4, FYN, ABCA1, MSTO2P, PRDM16, MTFR1, LEO1, DNAJC27, BCL7B, BABAM2, OR51B4, ACACA, NEUROD1, AGAP1, CLDN10, TNK1, CAPNS1, GLIS1, DNAJC1, POFUT1, OR4C46, CD274, PTGDR2, TNFAIP8, NOTCH2,
POC5, HSPA4, AHNAK, KIFAP3, PTGS1, SCN11A, SOCS1, ADK, MRTFA, ANKRD27, CNNM2, MTSS1, DCHS2, ELMO3, ARHGAP17, CD8A, DKK3, CD5, HGFAC, RANBP10, TFDP1, PGAM1, TMEM236, CHRNA4, ETV7,
TBCEL, CTSF, RAB33B, KCNQ2, RANBP2, MAPK13, F2RL1, SLC26A5, RAB13, DNAJA3, MIEF1, PARP11, LBR, ROM1, AP2A1, MIER3, UNC80, ATP11A, SC5D, GEMIN7, TEX19, EGR3, ZZZ3, CDC42EP1, HIC2,
AQP1, MKNK1, REXO1, MTURN, RUNX2, RESF1, KIF13A, CCR9, GINS4, ASTN2, NUFIP1, RPTOR, ANKRD11, RGL2, PRKCSH, SAMD14, DNAH17, IFITM3, CLP1, ADGRB1, NCKAP5L, FAM86C1P, WWP2, CEP164, AKAP10,
PPP2R2A, UCKL1, TIMELESS, SLC52A3, RAB36, SLC7A6, NOCT, ARHGDIB, KMT2C, SWAP70, ULK4P3, AFG1L, CR2, CMC1, TCF7L2, ROR2, BTG2, PLGRKT, AGR2, PKIG, BPGM, DENND3, SH3BGRL2, EXOC2, RTL6,
CGNL1, NNMT, SNORD56B, STK25, TESMIN, RUVBL1, COLQ, EBF4, CD4, TAPT1, ATG14, ZNF653, DNAI2, HBZ, RGS7BP, FOXL2, SERPINH1, TRIAP1, SLC12A4, VAMP5, FADS2, SIPA1L2, ZNF341, ZNF605, ITSN1,
CDHR3, SPMIP3, FAM168A, RASD2, DNASE2, POR, RHBDL3, LRMDA, CDK12, SNORA38B, AKR1E2, STARD8, ALAS2, TUBAL3, TIAM1, ARNT, TARS1, RPS6KA2, IQCK, BBC3, MIIP, C12orf76, CIAO3, MED29, OGFOD1,
FOXJ1, POMC, RGS1, MIR519A2, ST6GAL1, MOCOS, PIWIL4, TSPAN5, ZP4, ADAT1, H2BP2, P2RY2, TECPR2, B3GNT8, CHD4, UPP1, MPHOSPH6, OTUD5, GPATCH2L, ADCY9, E2F4, MIR200C, ARHGEF10L, FADS3, PCGF1,
GC, PCNX1, CELA1, ALOX5, DOCK8, FUT2BP, TBC1D1, LBX2, SPECC1L, TMEM205, EPB41L1, LBH, TMEM120A, MOGAT1, SLC60A2, MAN1B1, RELN, HLTF, NEUROG1, GCNT2, ADGRA2, THSD4, STAM, EVA1C, ZNF521,
SUPT4H1, LOXHD1, PRTG, FRRS1, ASPG, HEMK1, H1-0, C5orf24, SCN10A, RYK, CERKL, UBE2W, ADRB2, IRF2, NOXRED1, GNAZ, HAND1, C2CD5, UBASH3B, VBP1, POLR3G, NAV2, ADGRV1, SRSF3, GATA5,
SEPTIN11, RICTOR, ATR, ACTBL2, TRIM15, KLHDC1, LINC02913, SERGEF, NIPAL2, CYB5B, ARID3B, CCDC175, PTHLH, MAP2K6, CEP170B, DGKZ, GOLIM4, SFI1, PRAG1, CNRIP1, ZNF683, SLC35E1, SNRPD3, MYO5B, FBXL19,
RAVER1, CA1, OR2AT4, ASPH, DUSP19, BOLA3, PHB2, MIR142, DNAH9, MYT1, NOS3, PES1, ANLN, MBNL1, PTPRA, SNX30, ANO6, GZMB, LMNTD2, SLC11A1, FBXL14, UTP25, LITAF, DBT, GGTLC2,
CUEDC2, SNORD15B, ABCA9, RASSF10, PIK3R6, PPY, WDR59, TEX44, DDIAS, RGS18, RBFA, INTS14, F11R, H3C2, SNCA, FAM89A, TSC22D1, MACROD2, SV2C, OR51B6, SOX6, PRIMA1, TMEM278, RAD50, ATXN2L,
SLC41A3, DCAF13, AKAP6, FERMT3, NSL1, TRAPPC12, NINJ1, NFYA, FGFR3, PSMG4, SIRPD, SLC17A4, RILPL1, MYO1A, DAZAP1, THEMIS2, DYNC2H1, EXOC6B, CACYBP, ACTN1, TLX2, KY, SLC29A1, MUC6, TMT1A,
DOCK6, CYB5R4, TTC13, ANKRD33, C2orf66, ST3GAL6, TRIM10, WWC2, MIR132, CD58, MICAL3, AGPAT3, SFXN5, PLXDC2, MITF, ANKRD61, CPOX, BIRC2, SEPTIN7, PKP1, FAM20B, TMEM9, AOX2P, PSMD4, ESF1,
LDLR, KLHL32, NBAS, AKT1S1, IRAG2, CITED2, NXPE4, LINC00174, BLVRB, SHARPIN, HPS4, SYN3, SLC4A8, TMX4, CDK19, CIPC, OR8G2P, MIGA2, GPRIN2, CORO1C, NSD2, SLCO2B1, PCID2, CLUL1, EYS,
NOS1AP, RNF13, LINC02860, CKAP2L, RPP25, INSR, FMOD, CORO7, PICALM, TSPOAP1, HHEX, PDZK1, BCOR, CASP10, ACE2, ARFGEF1, PEX39, CHRNG, CAPN1, ACVR1B, NPEPL1, CYP4X1, PROK1, GSTA4, ABCG2,
H3C3, OR4D1, ARPP21, HNRNPL, ARHGEF11, FCGR2A, XXYLT1, ZC3H18-DT, TAB1, CDY1, NUDT4, GRHL3, FAM174A, CLDN7, ZNF438, PLD6, UACA, CACNB2, VENTX, SYNRG, C12orf43, ULK3, UBL3, OSBPL1A, FZD8,
ALKBH4, OIT3, TVP23C, PLEKHA2, SUGT1P1, CCDC12, EIF5A2, ADORA2B, RNASE2, MTREX, TIMM10, ZNF236, TBC1D22B, GAS7, CTNNA1, SIGLEC15, FRY, PDE10A, NDUFC2, CHRM4, CHST6, KLC2, OTUD3, INKA1, ZNF217,
MTA1, EXOSC9, KBTBD6, ETV3, SEC61B, CACNA1C, DDX41, DNAJA2, FRMD5, HES2, FHIT, ANKRD6, XIRP1, RASSF6, NT5C3A, SYK, CSMD1, PPP1R9B, SNORD22, CREB3L3, TMOD1, SP140, LOC100130987, ANKRD17, BPTF,
CTNND2, MTAP, ETS1, TLCD1, ESYT3, NFATC2, FLT3LG, STON2, RBP2, CASS4, IL17RA, DDX27, SLC2A8, SLC30A7, UBC, LGALSL, USP6NL, ZBTB7B, WIPF1, PAPPA, CD300LB, IL18BP, PRIM2, DHRS13, CDK6,
CD55, HK1, PMVK, PIM1, TVP23A, LOC729603, ARID1B, ATP1B1, POLR1E, MARF1, ADIPOQ, SLC45A1, FOXP1, CARS1, PREP, PRKCQ, SYDE2, INTU, VPS35L, EPOR, OAS3, ZNF433, PROKR1, MFAP2, RNF123,
ABCB11, SH3TC1, RNF19B, LINC00518, CTTNBP2, CASK, GNG7, TNK2, CAP1, IFNW1, SACS, GYPA, C2CD2, CDC6, FABP1, UGCG, ARVCF, PIK3CB, USP36, SMG6, UBE2G1, SNORA79, ARL6IP1, SAMD12, LINC00092,
BTBD9, ST6GALNAC6, BCKDHB, GALNT10, FAM117A, LTBP1, JAKMIP3, AMPD3, CNNM1, FLNB, CAMK1D, ETV6, MYNN, SNUPN
